L-pipecolic acid biosynthetic process
Arabidopsis thaliana, Gene Ontology annotations

The chemical reactions and pathways resulting in the formation of L-pipecolic acid, a metabolite of lysine.

Identifier: GO:0062034
Synonyms: L-pipecolate biosynthetic process
Parent terms: is a monocarboxylic acid biosynthetic process
Aspect: biological process
Evidence codes: IMP mutant phenotype

Genes annotated directly (4):
- AT5G52810 (NAD(P)-binding Rossmann-fold superfamily protein): acts upstream of or within, IMP PMID:28330936
- ALD1 (AGD2-like defense response protein 1): acts upstream of or within, IMP PMID:28330936
- JMJ14 (JUMONJI 14): acts upstream of positive effect, IMP PMID:31622519
- FMO1 (flavin-dependent monooxygenase 1): acts upstream of or within, IMP PMID:28330936
